Gene set: PI5P, PP2A and IER3 Regulate PI3K/AKT Signaling
Species: Homo sapiens
Database: Harmonizome dataset Reactome Pathways 2024
Link: https://reactome.org/PathwayBrowser/#/R-HSA-6811558
Set type: pathway
Association: protein-pathway associations from curated pathways
Measurement: association by literature curation

Genes (111):
- AKT1 (AKT serine/threonine kinase 1)
- AREG (amphiregulin)
- BDNF (brain derived neurotrophic factor)
- BTC (betacellulin)
- CD19 (CD19 molecule)
- CD28 (CD28 molecule)
- CD80 (CD80 molecule)
- CD86 (CD86 molecule)
- EGF (epidermal growth factor)
- EGFR (epidermal growth factor receptor)
- EPGN (epithelial mitogen)
- ERBB2 (erb-b2 receptor tyrosine kinase 2)
- ERBB3 (erb-b2 receptor tyrosine kinase 3)
- ERBB4 (erb-b2 receptor tyrosine kinase 4)
- EREG (epiregulin)
- ESR1 (estrogen receptor 1)
- ESR2 (estrogen receptor 2)
- FGF1 (fibroblast growth factor 1)
- FGF10 (fibroblast growth factor 10)
- FGF16 (fibroblast growth factor 16)
- FGF17 (fibroblast growth factor 17)
- FGF18 (fibroblast growth factor 18)
- FGF19 (fibroblast growth factor 19)
- FGF2 (fibroblast growth factor 2)
- FGF20 (fibroblast growth factor 20)
- FGF22 (fibroblast growth factor 22)
- FGF23 (fibroblast growth factor 23)
- FGF3 (fibroblast growth factor 3)
- FGF4 (fibroblast growth factor 4)
- FGF5 (fibroblast growth factor 5)
- FGF6 (fibroblast growth factor 6)
- FGF7 (fibroblast growth factor 7)
- FGF8 (fibroblast growth factor 8)
- FGF9 (fibroblast growth factor 9)
- FGFR1 (fibroblast growth factor receptor 1)
- FGFR2 (fibroblast growth factor receptor 2)
- FGFR3 (fibroblast growth factor receptor 3)
- FGFR4 (fibroblast growth factor receptor 4)
- FLT3 (fms related receptor tyrosine kinase 3)
- FLT3LG (fms related receptor tyrosine kinase 3 ligand)
- FRS2 (fibroblast growth factor receptor substrate 2)
- FYN (FYN proto-oncogene, Src family tyrosine kinase)
- GAB1 (GRB2 associated binding protein 1)
- GAB2 (GRB2 associated binding protein 2)
- GRB2 (growth factor receptor bound protein 2)
- HBEGF (heparin binding EGF like growth factor)
- HGF (hepatocyte growth factor)
- ICOS (inducible T cell costimulator)
- IER3 (immediate early response 3)
- IL1RAP (interleukin 1 receptor accessory protein)
- IL33 (interleukin 33)
- IL33R (interleukin 33 receptor)
- INS (insulin)
- INSR (insulin receptor)
- IRAK1 (interleukin 1 receptor associated kinase 1)
- IRAK4 (interleukin 1 receptor associated kinase 4)
- IRS1 (insulin receptor substrate 1)
- IRS2 (insulin receptor substrate 2)
- KIT (KIT proto-oncogene, receptor tyrosine kinase)
- KITLG (KIT ligand)
- KL (klotho)
- KLB (klotho beta)
- LCK (LCK proto-oncogene, Src family tyrosine kinase)
- MAPK1 (mitogen-activated protein kinase 1)
- MAPK3 (mitogen-activated protein kinase 3)
- MET (MET proto-oncogene, receptor tyrosine kinase)
- MYD88 (MYD88 innate immune signal transduction adaptor)
- NRG1 (neuregulin 1)
- NRG2 (neuregulin 2)
- NRG3 (neuregulin 3)
- NRG4 (neuregulin 4)
- NTF3 (neurotrophin 3)
- NTF4 (neurotrophin 4)
- NTRK2 (neurotrophic receptor tyrosine kinase 2)
- NTRK3 (neurotrophic receptor tyrosine kinase 3)
- PDGFA (platelet derived growth factor subunit A)
- PDGFB (platelet derived growth factor subunit B)
- PDGFRA (platelet derived growth factor receptor alpha)
- PDGFRB (platelet derived growth factor receptor beta)
- PIK3AP1 (phosphoinositide-3-kinase adaptor protein 1)
- PIK3CA (phosphatidylinositol-4,5-bisphosphate 3-kinase catalytic subunit alpha)
- PIK3CB (phosphatidylinositol-4,5-bisphosphate 3-kinase catalytic subunit beta)
- PIK3CD (phosphatidylinositol-4,5-bisphosphate 3-kinase catalytic subunit delta)
- PIK3R1 (phosphoinositide-3-kinase regulatory subunit 1)
- PIK3R2 (phosphoinositide-3-kinase regulatory subunit 2)
- PIK3R3 (phosphoinositide-3-kinase regulatory subunit 3)
- PIP4K2A (phosphatidylinositol-5-phosphate 4-kinase type 2 alpha)
- PIP4K2B (phosphatidylinositol-5-phosphate 4-kinase type 2 beta)
- PIP4K2C (phosphatidylinositol-5-phosphate 4-kinase type 2 gamma)
- PIP5K1A (phosphatidylinositol-4-phosphate 5-kinase type 1 alpha)
- PIP5K1B (phosphatidylinositol-4-phosphate 5-kinase type 1 beta)
- PIP5K1C (phosphatidylinositol-4-phosphate 5-kinase type 1 gamma)
- PPP2CA (protein phosphatase 2 catalytic subunit alpha)
- PPP2CB (protein phosphatase 2 catalytic subunit beta)
- PPP2R1A (protein phosphatase 2 scaffold subunit Aalpha)
- PPP2R1B (protein phosphatase 2 scaffold subunit Abeta)
- PPP2R5A (protein phosphatase 2 regulatory subunit B'alpha)
- PPP2R5B (protein phosphatase 2 regulatory subunit B'beta)
- PPP2R5C (protein phosphatase 2 regulatory subunit B'gamma)
- PPP2R5D (protein phosphatase 2 regulatory subunit B'delta)
- PPP2R5E (protein phosphatase 2 regulatory subunit B'epsilon)
- PTPN11 (protein tyrosine phosphatase non-receptor type 11)
- RAC1 (Rac family small GTPase 1)
- RAC2 (Rac family small GTPase 2)
- RHOG (ras homolog family member G)
- SRC (SRC proto-oncogene, non-receptor tyrosine kinase)
- STRN (striatin)
- TGFA (transforming growth factor alpha)
- TRAF6 (TNF receptor associated factor 6)
- TRAT1 (T cell receptor associated transmembrane adaptor 1)
- VAV1 (vav guanine nucleotide exchange factor 1)
